GO term: epoxide hydrolase activity
Species: Arabidopsis thaliana
Database: Gene Ontology annotations
Description: Catalysis of the reaction: an epoxide + H2O = an ethanediol.
Identifier: GO:0004301
Parent terms: is a ether hydrolase activity
Aspect: molecular function
Evidence codes: IDA direct assay; IEA electronic annotation; ISS sequence or structural similarity

Genes annotated directly (3):
- AT3G05600 (alpha/beta-Hydrolases superfamily protein): enables, IDA PMID:28497532; IEA
- AT5G13520 (peptidase M1 family protein): enables, IEA; ISS
- SEH (soluble epoxide hydrolase): enables, IDA PMID:7920716; IEA

Genes annotated directly: enables, IEA (5):
AT2G26750, AT3G51000, AT4G02340, AT4G15955, AT4G15960
